# tubulin binding (GO:0015631)

Organism: Caenorhabditis elegans
Source: WormEnrichr library GO Molecular Function 2018
Set type: genes annotated to a Gene Ontology molecular function

Genes (52):
klp-4, ebp-3, cls-2, dyn-1, ZK1127.4, klp-3, klp-16, ptl-1, osm-3, klp-6, ska-1, H03A11.2, clip-1, zen-4, gip-1, elp-1, ift-74, ani-1, spas-1, eat-3, klp-12, pfd-3, unc-116, T08G11.3, fcho-1,
ift-81, tppp-1, unc-104, knl-1, tbcd-1, klp-17, klp-13, zyg-9, ebp-1, grdn-1, figl-1, nud-2, klp-18, klp-20, ebp-2, dnc-1, drp-1, lgg-2, vab-8, klp-15, klp-19, klp-7, zyg-12, zyg-8, par-2,
bmk-1, klp-11
